# PMC2234434__F3

Organism: Homo sapiens
Source: Harmonizome dataset PFOCR Pathway Figure Associations 2024
Set type: pathway
Association: protein-pathway associations extracted from figures in published literature
Measurement: association by literature curation

Genes involved in apoptotic pathways were altered in type II cells isolated from Stat3Δ/Δ mice (Pathway Figure Optical Character Recognition, )

Genes (13):
- APP (amyloid beta precursor protein)
- ATF2 (activating transcription factor 2)
- BAD (BCL2 associated agonist of cell death)
- CAST (calpastatin)
- CFD (complement factor D)
- CHAD (chondroadherin)
- CRK (CRK proto-oncogene, adaptor protein)
- FANCC (FA complementation group C)
- GSN (gelsolin)
- NTF3 (neurotrophin 3)
- PTEN (phosphatase and tensin homolog)
- SAT2 (spermidine/spermine N1-acetyltransferase family member 2)
- TPR (translocated promoter region, nuclear basket protein)

Study: PMC2234434
Link: https://pfocr.wikipathways.org/figures/PMC2234434__F3.html
